mmp11
Homo sapiens, Harmonizome dataset GeneRIF Biological Term Annotations

matrix metallopeptidase 11. Proteins of the matrix metalloproteinase (MMP) family are involved in the breakdown of extracellular matrix in normal physiological processes, such as embryonic development, reproduction, and tissue remodeling, as well as in disease processes, such as arthritis and metastasis. Most MMP's are secreted as inactive proproteins which are activated when cleaved by extracellular proteinases. However, the enzyme encoded by this gene is activated intracellularly by furin within the constitutive secretory pathway. Also in contrast to other MMP's, this enzyme cleaves alpha 1-proteinase inhibitor but weakly degrades structural proteins of the extracellular matrix. [provided by RefSeq, Jul 2008] (NCBI Entrez Gene Database, 4320)

Set type: biological term
Association: gene-biological term associations from literature-supported statements describing functions of genes
Measurement: association by literature curation

Genes (10):
VEGFA, MIR125A, SDR9C7, MMP1, ACVR1B, MMP2, KRT20, MMP19, MMP11, MIR98
